Prolonged RR Interval MP:0010506
Mus musculus, Enrichr library MGI Mammalian Phenotype Level 4 2024

Set type: genes associated with a phenotype
Resource: http://www.informatics.jax.org/

Genes (115):
- Afap1l2 (actin filament associated protein 1-like 2)
- Agpat1 (1-acylglycerol-3-phosphate O-acyltransferase 1)
- Anapc7 (anaphase promoting complex subunit 7)
- Ank2 (ankyrin 2, brain)
- Arl5a (ADP-ribosylation factor-like 5A)
- Asap1 (ArfGAP with SH3 domain, ankyrin repeat and PH domain1)
- Tat (tyrosine aminotransferase)
- Atp8b1 (ATPase, class I, type 8B, member 1)
- Blcap (bladder cancer associated protein)
- Brd3 (bromodomain containing 3)
- Cacna1d (calcium channel, voltage-dependent, L type, alpha 1D subunit)
- Calm1 (calmodulin 1)
- Calm2 (calmodulin 2)
- Cap2 (cyclase associated actin cytoskeleton regulatory protein 2)
- Ccdc28a (coiled-coil domain containing 28A)
- Ccr6 (C-C motif chemokine receptor 6)
- Chmp2b (charged multivesicular body protein 2B)
- Cox7a2l (cytochrome c oxidase subunit 7A2 like)
- Ctsa (cathepsin A)
- Cyp27a1 (cytochrome P450, family 27, subfamily a, polypeptide 1)
- Dcps (decapping enzyme, scavenger)
- Dgkb (diacylglycerol kinase, beta)
- Dmp1 (dentin matrix protein 1)
- Dpp8 (dipeptidylpeptidase 8)
- Dsp (desmoplakin)
- Efhb (EF hand domain family, member B)
- Egfr (epidermal growth factor receptor)
- Ehhadh (enoyl-Coenzyme A, hydratase/3-hydroxyacyl Coenzyme A dehydrogenase)
- Eif3k (eukaryotic translation initiation factor 3, subunit K)
- Enpp1 (ectonucleotide pyrophosphatase/phosphodiesterase 1)
- Fkbp4 (FK506 binding protein 4)
- Gabra2 (gamma-aminobutyric acid type A receptor subunit alpha 2)
- Gabre (gamma-aminobutyric acid (GABA) A receptor, subunit epsilon)
- Gatm (glycine amidinotransferase (L-arginine:glycine amidinotransferase))
- Gbp2b (guanylate binding protein 2b)
- Gcsh (glycine cleavage system protein H (aminomethyl carrier))
- Gla (galactosidase, alpha)
- Golt1b (golgi transport 1B)
- Got1 (glutamic-oxaloacetic transaminase 1, soluble)
- Hcn1 (hyperpolarization activated cyclic nucleotide gated potassium channel 1)
- Hcrt (hypocretin)
- Hipk3 (homeodomain interacting protein kinase 3)
- Il18r1 (interleukin 18 receptor 1)
- Il33 (interleukin 33)
- Impact (impact, RWD domain protein)
- Ist1 (IST1 factor associated with ESCRT-III)
- Kcna7 (potassium voltage-gated channel, shaker-related subfamily, member 7)
- Kl (klotho)
- Lamtor3 (late endosomal/lysosomal adaptor, MAPK and MTOR activator 3)
- Lcorl (ligand dependent nuclear receptor corepressor-like)
- Lmna (lamin A)
- Lmtk2 (lemur tyrosine kinase 2)
- Lsm1 (LSM1 homolog, mRNA degradation associated)
- Maged1 (MAGE family member D1)
- Masp1 (MBL associated serine protease 1)
- Pcm1 (pericentriolar material 1)
- Mindy2 (MINDY lysine 48 deubiquitinase 2)
- Mmaa (methylmalonic aciduria (cobalamin deficiency) type A)
- Mmab (methylmalonic aciduria (cobalamin deficiency) cblB type homolog (human))
- Mmp13 (matrix metallopeptidase 13)
- Myo6 (myosin VI)
- Nadsyn1 (NAD synthetase 1)
- Nav1 (neuron navigator 1)
- Ndrg1 (N-myc downstream regulated gene 1)
- Ndufa6 (NADH:ubiquinone oxidoreductase subunit A6)
- Ndufa7 (NADH:ubiquinone oxidoreductase subunit A7)
- Ndufa8 (NADH:ubiquinone oxidoreductase subunit A8)
- Ogn (osteoglycin)
- P3h1 (prolyl 3-hydroxylase 1)
- Pak2 (p21 (RAC1) activated kinase 2)
- Pepd (peptidase D)
- Pla2g10 (phospholipase A2, group X)
- Poli (polymerase (DNA directed), iota)
- Ptpn18 (protein tyrosine phosphatase, non-receptor type 18)
- Pygm (muscle glycogen phosphorylase)
- Rab3gap2 (RAB3 GTPase activating protein subunit 2)
- Rab4a (RAB4A, member RAS oncogene family)
- Rnd2 (Rho family GTPase 2)
- Rnf166 (ring finger protein 166)
- Scarb1 (scavenger receptor class B, member 1)
- Scarb2 (scavenger receptor class B, member 2)
- Scoc (short coiled-coil protein)
- Sfswap (splicing factor SWAP)
- Siral2 (SIR2 antiphage like 2)
- Six1 (sine oculis-related homeobox 1)
- Slc29a1 (solute carrier family 29 (nucleoside transporters), member 1)
- Slc29a3 (solute carrier family 29 (nucleoside transporters), member 3)
- Slc6a6 (solute carrier family 6 (neurotransmitter transporter, taurine), member 6)
- SLFN12
- Smad7 (SMAD family member 7)
- Smarcc2 (SWI/SNF related BAF chromatin remodeling complex subunit C2)
- Smo (smoothened, frizzled class receptor)
- Smpdl3a (sphingomyelin phosphodiesterase, acid-like 3A)
- Spa17 (sperm autoantigenic protein 17)
- Spock1 (sparc/osteonectin, cwcv and kazal-like domains proteoglycan 1)
- Sppl3 (signal peptide peptidase 3)
- Tbcc (tubulin-specific chaperone C)
- Tex2 (testis expressed gene 2)
- Tfap4 (transcription factor AP4)
- Tg (thyroglobulin)
- Tnfrsf17 (tumor necrosis factor receptor superfamily, member 17)
- Tnip1 (TNFAIP3 interacting protein 1)
- Topors (topoisomerase I binding, arginine/serine-rich)
- Tor1a (torsin family 1, member A (torsin A))
- Tox (thymocyte selection-associated high mobility group box)
- Tpgs2 (tubulin polyglutamylase complex subunit 2)
- Trim55 (tripartite motif-containing 55)
- Trip13 (thyroid hormone receptor interactor 13)
- Ubap2l (ubiquitin-associated protein 2-like)
- Uhrf2 (ubiquitin-like, containing PHD and RING finger domains 2)
- Unc45a (unc-45 myosin chaperone A)
- Usp38 (ubiquitin specific peptidase 38)
- Wbp1l (WW domain binding protein 1 like)
- Zfp280d (zinc finger protein 280D)
- Zfp541 (zinc finger protein 541)
